Organism: Macaca mulatta
Source: Gene Ontology annotations
Aspect: cellular component
Evidence codes: IEA electronic annotation

Genes annotated directly (1):
- SIRT7 (sirtuin 7): located in, IEA

GO term: nucleolus organizer region
A region of a chromosome where nucleoli form during interphase, and where genes encoding the largest rRNA precursor transcript are tandemly arrayed.
Identifier: GO:0005731
Synonyms: NOR; nucleolus organiser region
Parent terms: is a nucleolar chromatin
